Organism: Homo sapiens
Source: miEAA, GO Annotations indirect mature

microRNAs (83):
hsa-miR-1183, hsa-miR-193b-3p, hsa-miR-3657, hsa-miR-5591-5p, hsa-miR-5700, hsa-miR-93-5p, hsa-miR-106b-5p, hsa-miR-92b-3p, hsa-miR-3133, hsa-miR-4433b-3p, hsa-miR-519b-3p, hsa-miR-3140-5p, hsa-miR-1233-5p, hsa-miR-7160-5p, hsa-miR-200a-3p, hsa-miR-4700-3p, hsa-miR-3197, hsa-miR-615-3p, hsa-miR-505-3p, hsa-miR-6125, hsa-miR-4669, hsa-miR-191-5p, hsa-miR-4275, hsa-miR-3117-5p, hsa-miR-519c-3p,
hsa-miR-548az-5p, hsa-miR-4329, hsa-miR-6502-3p, hsa-miR-20b-5p, hsa-miR-519a-3p, hsa-miR-4300, hsa-miR-548ai, hsa-miR-570-5p, hsa-miR-548v, hsa-miR-6786-5p, hsa-miR-526b-3p, hsa-miR-548c-3p, hsa-miR-6726-5p, hsa-miR-92a-3p, hsa-miR-920, hsa-miR-5690, hsa-miR-186-5p, hsa-miR-1324, hsa-miR-6778-5p, hsa-miR-6804-3p, hsa-miR-216a-5p, hsa-miR-17-5p, hsa-miR-144-3p, hsa-miR-101-3p, hsa-miR-4324,
hsa-miR-548t-5p, hsa-miR-1289, hsa-miR-519d-3p, hsa-miR-939-5p, hsa-miR-576-5p, hsa-miR-4649-3p, hsa-miR-510-5p, hsa-miR-20a-5p, hsa-miR-766-3p, hsa-miR-3622a-3p, hsa-miR-511-3p, hsa-miR-192-5p, hsa-miR-106a-5p, hsa-miR-2114-5p, hsa-miR-124-3p, hsa-miR-6765-5p, hsa-miR-4786-5p, hsa-miR-6730-3p, hsa-miR-4263, hsa-miR-3162-3p, hsa-miR-141-3p, hsa-miR-6827-5p, hsa-miR-32-5p, hsa-miR-628-5p, hsa-miR-769-5p,
hsa-miR-548ag, hsa-miR-512-5p, hsa-miR-3160-3p, hsa-miR-3622b-3p, hsa-miR-194-5p, hsa-miR-1301-3p, hsa-miR-548ba, hsa-miR-6090

microRNA set: microtubule anchoring at microtubule organizing center (GO:0072393)
